# trigeminal nerve development

Organism: Homo sapiens
Source: Harmonizome dataset GO Biological Process Annotations 2025
Set type: biological process
Association: gene-biological process associations from curated gene annotations
Measurement: association by literature curation

The process whose specific outcome is the progression of the trigeminal nerve over time, from its formation to the mature structure. The trigeminal nerve is composed of three large branches. They are the ophthalmic (V1, sensory), maxillary (V2, sensory) and mandibular (V3, motor and sensory) branches. The sensory ophthalmic branch travels through the superior orbital fissure and passes through the orbit to reach the skin of the forehead and top of the head. The maxillary nerve contains sensory branches that reach the pterygopalatine fossa via the inferior orbital fissure (face, cheek and upper teeth) and pterygopalatine canal (soft and hard palate, nasal cavity and pharynx). The motor part of the mandibular branch is distributed to the muscles of mastication, the mylohyoid muscle and the anterior belly of the digastric. The mandibular nerve also innervates the tensor veli palatini and tensor tympani muscles. The sensory part of the mandibular nerve is composed of branches that carry general sensory information from the mucous membranes of the mouth and cheek, anterior two-thirds of the tongue, lower teeth, skin of the lower jaw, side of the head and scalp and meninges of the anterior and middle cranial fossae. (Gene Ontology, GO_0021559)

Genes (6):
DCANP1 ISL1 NEUROG1 POU4F1 TFAP2A TIFAB

Link: http://amigo.geneontology.org/amigo/term/GO:0021559
